Organism: Drosophila melanogaster
Source: Gene Ontology annotations
Aspect: biological process
Evidence codes: IEA electronic annotation; IMP mutant phenotype

Genes annotated directly (17):
- 14-3-3zeta (14-3-3zeta): involved in, IMP PMID:18594510
- amn (amnesiac): involved in, IMP PMID:18594510
- CrebB (Cyclic-AMP response element binding protein B): involved in, IMP PMID:18594510
- Cyp6a17 (Cytochrome P450 6a17): involved in, IMP PMID:22216356
- Ddc (Dopa decarboxylase): involved in, IMP PMID:21455291
- dnc (dunce): involved in, IMP PMID:18594510; IEA
- Dop1R1 (Dopamine 1-like receptor 1): involved in, IMP PMID:21455291
- Gr28b (Gustatory receptor 28b): involved in, IMP PMID:23925112
- iav (inactive): involved in, IMP PMID:20685989
- mud (mushroom body defect): involved in, IMP PMID:18594510
- nej (nejire): involved in, IMP PMID:18594510
- osk (oskar): involved in, IMP PMID:18594510
- Pka-C1 (Protein kinase, cAMP-dependent, catalytic subunit 1): involved in, IMP PMID:18594510
- ple (pale): involved in, IMP PMID:21455291
- Ptpmeg (Protein tyrosine phosphatase Meg): involved in, IMP PMID:18594510
- spoon (spoonbill): involved in, IMP PMID:18594510
- TrpA1 (Transient receptor potential cation channel A1): involved in, IMP PMID:22347718

GO term: thermosensory behavior
Behavior that is dependent upon the sensation of temperature.
Identifier: GO:0040040
Synonyms: behavioral response to temperature stimulus; behavioural response to temperature stimulus; thermosensory behaviour
Parent terms: is a behavior; is a response to temperature stimulus
